Organism: Homo sapiens
Source: miEAA, GO Annotations indirect mature

microRNAs (4):
- hsa-miR-1229-3p
- hsa-miR-155-5p
- hsa-miR-18a-3p
- hsa-miR-324-3p

microRNA set: palmitic acid biosynthetic process (GO:1900535)
